Organism: Homo sapiens
Source: miEAA, miRWalk GO mature

microRNAs (4):
- hsa-miR-197-3p
- hsa-miR-378a-3p
- hsa-miR-377-3p
- hsa-miR-335-5p

microRNA set: GO0060088 auditory receptor cell stereocilium organization
